Tetra-amelia syndrome
Homo sapiens, Enrichr library Rare Diseases AutoRIF Gene Lists

Set type: genes associated with a disease
Resource: https://amp.pharm.mssm.edu/geneshot/

Genes (11):
LGR4, LGR5, LGR6, RNF43, RSPO1, RSPO2, RSPO3, SMS, STAR, WNT3, ZNRF3
